# lactate catabolic process

Organism: Sus scrofa
Source: Gene Ontology annotations
Aspect: biological process
Evidence codes: IBA biological aspect of ancestor; IEA electronic annotation

The chemical reactions and pathways resulting in the breakdown of lactate.

Genes annotated directly (1):
- LDHD (lactate dehydrogenase D): involved in, IBA; IEA

Identifier: GO:1903457
Synonyms: lactate breakdown; lactate catabolism; lactate degradation
Parent terms: is a lactate metabolic process; is a monocarboxylic acid catabolic process
